positive regulation of calcium ion transmembrane transporter activity (GO:1901021)
Mus musculus, miEAA, GO Annotations indirect mature

microRNAs (13):
mmu-miR-149-5p, mmu-miR-15a-5p, mmu-miR-223-3p, mmu-miR-26a-5p, mmu-miR-324-3p, mmu-miR-34b-5p, mmu-miR-425-5p, mmu-miR-466d-5p, mmu-miR-466i-5p, mmu-miR-466k, mmu-miR-466l-5p, mmu-miR-541-5p, mmu-miR-9-5p
